GOMF_HETEROCYCLIC_COMPOUND_BINDING
Mus musculus, MSigDB 2026.2.Mm, GO molecular function

heterocyclic compound binding

Exact source: GO:1901363

Members (1962):
Gnai3, Htr1d, Hsd17b1, Eras, Suclg1, Nubpl, Kif17, Mocos, Atp8a2, Atp1a1, Gem, Hrh1, Eif2s3x, Acss1, Prpf4b, Strada, Prim1, Rasl2-9, P2rx3, Rerg, Jak2, Dnhd1, Chfr, Pak2, Fgfr1,
Prodh, Lars1, Bmx, Myh13, Gck, Pcyox1, Plk3, Ddx6, Rab3d, Csnk1g3, Tkt, Ddx39a, Kras, Abcb5, Rrad, Tubd1, Septin9, P2rx1, Fpgs, Cnga3, Prkcd, Idh3a, Cdk20, Rab19, Iyd,
Tor4a, Syk, Mok, Gna15, Stk38l, Nod2, Grk4, Rhobtb2, Atrx, Myh9, Map3k5, Camk1d, Csnk1g2, Kdsr, Abcc12, Pank4, Iars2, Orc1, Myo9a, Myo10, Hspa4l, P4ha2, Rabl6, Slc6a4, Trpm7,
Acot12, Mapk11, Atp2c2, Nars2, Gpt2, Hk2, Eif2b2, Srp54c, Cdk14, P2rx5, Abcc9, Tpk1, Cdk6, Mical2, Msh5, Myo1d, Tesk2, Dnah5, Gad2, Dguok, Prkar1b, Uhmk1, Map3k6, Syn2, Srpra,
Irgc, Mapk7, Tktl1, Trip13, Sult2a5, Gcat, Rimkla, Gvin1, Atp2b2, Uros, Wrn, Cdk13, Mapk8, Pde6h, Tyk2, Ak2, Hars2, Psmc2, Dus1l, Hbs1l, Macroh2a1, Atp4a, Nvl, Iigp1c, Chtop,
Thnsl2, Chdh, Tlk1, Nos1, Qdpr, Mapk15, Wee1, Kif2a, Lrwd1, Abcg3, Ret, Gnao1, Atp2a2, Abcf2, Etnppl, Rad51d, Myo19, Mapk3, Gm4846, Eif4a3l2, Idh3g, Tec, Chd1l, Prodh2, Helq,
Tnik, Rab22a, Dhodh, Cnnm2, Ruvbl1, Myo1c, Ksr1, Hsd17b10, Psat1, Arl5c, Mecp2, Atp13a1, Stk32a, Rigi, Ogfod3, Etfa, Map3k14, Eprs1, Rhobtb3, Plpbp, Stk24, Speg, Haspin, Mst1r, Gldc,
Fgfr2, Tap1, Rab2a, Eral1, Ero1a, Rab29, Myo3b, Ifih1, Cth, Vrk1, Bmpr2, Rapgef2, Ears2, Acad10, Psmc4, Abcd4, Smarca5, Map4k2, Myh1, Opa1, Fign, Rab5b, Cdk5, Akr1b8, Rab39b,
Gpd1, Thg1l, Acadm, Rras2, Abca9, Gucy2d, Ehhadh, Pfkp, Nt5c1b, Gbp2b, Tssk1, Mmaa, Vcp, Steap3, Atp1a4, Igf1r, Hars1, Arl15, Polr3b, Impdh2, Trio, Dnm1l, Camk1, Ddx42, Galk1,
Gtpbp1, Smarcal1, Flt1, Abcb11, Dut, Pikfyve, Nme1, P3h1, Csnk2a2, Ddx51, Hlcs, Trex1, Septin2, Arf6, Akr1c21, Nek3, Gapdh, Bcs1l, Taok3, Abca7, Mical3, Hipk4, Hsd11b1, Ttn, Nlrp3,
Rab32, Vps4b, Fmo4, Ehd4, Dhcr7, Myh8, Ndufs2, Stk31, Smc1a, Adss1, Prkx, Abcb1a, Cars2, Hcn1, Urgcp, Kdm1a, Rps6ka1, Kif1c, Grk3, Rfc1, Plk5, Ntrk3, Gcdh, Met, Septin5,
Gnai2, Mief1, Ahcy, Eci2, Atp11c, Scly, Ivd, Abcb8, Prkg1, Afg1l, Ercc6l2, Clpb, Atp9a, Folr1, Dnah8, Abcb4, Dck, Pde4b, Rhov, Tdrd12, Rab4a, Hck, Smok3b, Sirt6, Cit,
Ddx11, Rab38, Nkiras1, Gtpbp2, Kynu, Mtif2, Yes1, Stard9, Popdc3, Ankk1, Cars1, Rab15, Hspa1b, Rab34, Sar1a, Pkn2, Nrbp2, Pggt1b, Chka, Kif7, Mtarc1, Tars2, Aak1, Ikbkb, Fkbp4,
Srcap, Hspa4, Kif11, Acadvl, Rhoq, Iqca1l, Mapkapk5, Stk3, Ctbp1, Shprh, Cnbd2, Lrrk2, Alpk1, Iigp1, Papola, Nuak1, Acvr1b, Irak4, Gbp4, Chd2, Ddx59, Oas3, Ulk1, Mknk1, Myo3a,
Abca2, Rasef, Abcg2, Rhoa, Fmo9, Adss2, Gtpbp6, Dnah3, Smc3, Cda, Taok1, Rad54b, Sqle, Ar, Hrh3, Srp54a, Dnah9, Gucy2g, Cct7, Melk, Galk2, Rabl2, Stk33, Tbk1, Tdg,
Sars1, Erbb3, Drd4, Mark2, Atp11a, Sirt7, Mink1, Hspa8, Ddx1, Cdx2, Acoxl, Mkks, Afg2a, Mast1, Cct6b, Kif18b, Ep400, Prkci, Gad1, Nek4, Hsd11b2, Limk1, Acad11, Dhx36, Tuba4a,
Septin8, Morc2a, Hao2, Mcm6, Rfc2, Ulk4, Aldh1a1, Zbtb4, Mapkapk3, Ilvbl, Abca4, Tk1, Ros1, Rfc5, Atp4b, Gfer, Gpt, Mlkl, Rrm1, Hspd1, Kcnj11, Frk, Ddx3y, Sptlc1, Myo18a,
Nras, Acvr1, Alpk3, Gsk3b, Aadat, Xdh, Myo1f, Trpm2, Dpys, Cblif, Eef1a1, Yars1, Clk4, Gna11, Smc4, Alas2, Tet1, Cxxc5, Ddx54, Pygb, Prkaa2, Rab13, Ddx25, Rars2, Trib3,
Dhx30, Wars2, Mcm5, Pfkfb3, Fignl1, Rab17, Ehd3, Naip2, Rheb, Dnaja3, Gnai1, Tor1a, Dhx16, Fgfr4, Tubal3, Smarca4, Ddx49, Gimap6, Map3k15, Atp1a3, Oxgr1, Shmt2, Ino80, Sgpl1, 1700009N14Rik,
Dars1, Dmgdh, Htr4, Arf4, Sphk1, Pde4d, Chrnb4, Rab12, Arf2, P2ry4, Atp13a4, Map2k5, Anxa6, Pgk1, Nlrp1a, Map3k20, Ptk6, Kif21a, Fgfr3, Ace, Katna1, Oard1, Rab3a, Cdk10, Mfn1,
Mbd3, Ephb1, Mthfs, Atp6v1a, Scyl2, Arl8b, Ehd1, Tkfc, Grin2b, Gnl3l, Bdh2, Hells, Gimap1, Arfrp1, Agap3, Rasd1, Dclk3, Tek, Tgm2, Eif4g1, Map3k19, Flt4, Mlh1, Fmo1, Ptk2,
Slc18a2, Hspa13, Pdxdc1, Mbd2, Kif2c, Twf1, Ak1, Abca15, Ola1, Aox4, Oat, Popdc2, Rasl10a, Gpd1l, Prkag3, Dbil5, Sdsl, Trim23, Map3k8, Nme2, Rab8b, Hspa9, Kcnj8, Eftud2, Alpk2,
Npc1l1, Stk4, Mark4, Tuba1c, Septin4, Rab11b, Rab36, Insr, Pank3, Akt2, Dhdh, Guk1, Tuba1b, Lsg1, Dnah17, Cdc42bpg, Dyrk2, Atp2b4, Mapk13, Alb, H1f4, Src, Wnk4, Myh4, Pank2,
Pcca, Snrnp200, Cdkl3, Pik3r4, Mtg2, Rergl, Itm2b, Csnk1d, Pex6, Epha10, Abcd1, Epha5, Bmpr1a, Ddx23, Parp1, Ak4, Rarb, Pip4k2b, Eefsec, Farsb, Blk, Caprin1, Map2k2, P2ry6, Abca1,
Pbk, Csf1r, Dars2, Kcnj1, Htr2b, Rab1b, Gnl1, Atp2b3, Gfm2, Rap2c, Sirt3, Cfap45, Raf1, Clp1, Rps6kc1, Cryl1, Dync1li1, Rad51c, Gnal, Trpm6, Fabp1, Rab30, Htr3a, Ercc6, Tuba1a,
Tcn2, Rab3c, Pnpo, Gtpbp3, Npr1, Kit, Rhobtb1, Wdr77, F830016B08Rik, Kif5c, Dnm2, Hspe1, Kif21b, Aprt, Acvr2a, Kmo, Mrpl39, Rars1, Kif15, Lcn2, Rev3l, Hltf, Akap7, Syn1, Scp2,
Hacl1, Sirt4, Hkdc1, Bmp2k, Gtpbp10, Dnah1, Cdk2, Styk1, Ddr2, Rac3, P2ry1, Arl3, Papss2, Pold1, Gbp3, Aurkb, Carns1, Atad2b, Ulk3, Dapk1, Ttk, Rad54l, Tnk2, Sbk1, Ddx41,
Kif22, Rab27b, Rhoh, Pfkfb1, Smc2, Pink1, Ugp2, Phkg1, Cdkl5, Glyr1, Kif5a, Abcg4, Hyou1, Aldh1a3, Hipk1, Dnah7b, Dpyd, Rap2b, Ran, Kif13b, Gars1, Kif14, Rimklb, Gbp9, Btaf1,
Pars2, Camkk1, Msh6, Akt1, Cd300e, Eif4a3l1, Ndufa13, Rab33b, Brip1, Arl1, Rab8a, Myo5a, Tie1, Uck1, Stk16, Hsp90b1, Sirt5, Pif1, Arl8a, Gna13, Rap1a, Atl1, Grhpr, Camk2d, Tlk2,
Cdc42bpa, Mars2, Khk, Acads, Mfn2, Foxred2, Pcx, Mapk1, Brsk2, Prmt1, Atp10b, Camkv, P2rx4, Rps6kb2, Atp6v1b2, Rab35, Twf2, Tubb4a, Pank1, Cenpe, Kif3a, Pdpk1, Sult2a4, Atad1, Xrcc2,
Nt5c2, Ddx46, Mapkapk2, Cdkl4, Tor1b, Wnk3, Mknk2, Ddx24, Irak3, Eef2, Lrrk1, Ak6, Myo6, Nudt6, Gfm1, Psmc5, Atad3a, Ttll9, Gsr, Rab7, Prkag2, Pnp, Ucp2, Cnp, Erbb2,
Abcd2, Coq8a, Arl13b, Mark3, Gm6176, Hsd3b1, Popdc1, Kif5b, Abcb9, Ripk2, Cryz, Kif27, Ripk3, Dus3l, Riok2, Morc2b, Mtr, Dhx15, Rngtt, Cdc7, Mdh1, Tssk3, Abce1, Tubg2, Rhot1,
Ralb, Amhr2, Plk1, Septin12, Hsd17b8, Trp53rkb, Map3k13, Rskr, Mapk6, Trpv1, Rab9, Spast, Ripk4, Egfr, Dclk1, Rab44, Syn3, Gnmt, Msh4, Rtel1, Tssk2, Nek5, Lck, Pnp2, Rabl3,
Snrk, Mthfr, Sephs2, N4bp2, 4921509C19Rik, Srpk3, Pkmyt1, Rnd1, Cnga2, Accsl, Stk32c, Hfm1, Septin1, Tyms, Eif4a1, Abcf1, Dync2h1, Pgk2, Sik2, Prkar2b, Gm6882, Prkca, Pebp1, Guf1, Nrk,
Fgr, Orc4, Nampt, Stk36, Recql, Rab40c, Ddx39b, Gbp8, Ilk, Ddx60, Atp2c1, Mtpap, Mccc1, Gucy2f, Blvra, Mars1, Eci3, Mylk4, Myo16, Nmur2, Acbd5, Cct6a, Prps2, Cct5, Chd8,
Nek1, Prkar2a, Pim2, Abcb1b, Gbp5, Gm7168, Cd320, Actc1, Nkiras2, Txnrd2, Tesk1, Grk2, Swap70, Elp1, Skic2, Kif9, Egln1, Afg3l1, Rab23, Mcm7, Tufm, Ogfod2, Rictor, Atp8b5, Sord,
Abcd3, Ddx20, Rab18, Bmpr1b, Abca14, Jak1, Ogdh, Mylk3, Spg7, Ddx4, Rac1, Chd1, Katnal2, Acox1, Wee2, Pde10a, Smchd1, Gtpbp4, Arhgap33os, Rhebl1, Tars1, Pde6g, Aldh9a1, Epha1, Dhtkd1,
Mylk, Gtpbp8, Camk2g, Ddx18, Tgtp2, Smok3a, Sult2a1, Nubp2, Nek8, Cdk7, Dyrk1a, Slk, Por, Ficd, St13, Myh10, Pitpna, Kif4, Alas1, Ttf2, Ddx52, Rps6ka2, P2ry2, Tmem120a, Scyl1,
Adck1, Sds, Rasl11b, Myo1b, Hspa1a, Htr1f, Aox3, Phykpl, Pkn3, Arf3, Uxs1, Hsph1, D2hgdh, Mtrex, Eef1a2, Prkcz, Twnk, Coasy, Top2b, Chek1, Ift27, Map3k11, Eif2ak3, Gimap7, Nek9,
Drg1, Yme1l1, Dhx8, Tubb4b, Gnat1, Rab14, Ucp1, P2rx6, Hspa2, Csad, Dhx9, Trit1, Kif26a, Prkaa1, Vrk2, Stk40, Cdk15, Rnasel, Irgm1, Irgm2, Ppp5c, Itpk1, Gimap3, Ripk1, Naip5,
Lonp1, Dyrk4, Abcb6, Pipox, Cdkl2, Tubb5, Hpgd, Farsa, Rad51b, Hnrnpu, Gimap4, Me2, Apaf1, Cdk8, Rab21, Atp8b3, Mmab, Prkar1a, Rock2, Pskh1, Aatk, Ptpa, Rap1b, Yars2, Mdn1,
Gm5431, Spo11, Dnah2, Gm4847, Gnat3, Lars2, Ppip5k1, Oas2, Tubb3, Clk3, Brsk1, Fars2, Ercc2, Akt3, Abcg5, Prmt5, Tssk6, Bub1, Pmvk, Ercc6l, Dhx58, Glud1, Aifm1, P4ha3, Rps6ka4,
Uhrf1, Lats2, Enpp1, Acadsb, Ldhd, Cnga1, Vwa8, Mcm3, Abcg8, Mast3, Mat1a, Rhob, Bub1b, Nuak2, Maoa, Dclk2, Ldhb, Mical1, Sucla2, Pfkfb2, Mmut, Rab4b, Mat2a, Plod3, Gimd1,
Fcsk, Tex14, Cmpk1, Ddx17, Hdc, Kif20a, Irak1, Eef2k, P4ha1, Map3k2, Dnah11, Sar1b, Abcc5, Aspdh, Nsf, Dnah7c, Acot7, Arl13a, Myo1e, Ryr1, Lonp2, Eif5b, Gnl2, Pim3, Dyrk1b,
Kif20b, Naa80, Got1l1, Ephb4, Gm7356, Naip1, Srl, Npr2, Prps1l3, Rab31, Srprb, Gnas, Upf1, Rab5a, Ddx5, Tubb1, Gnat2, Abo, Atad5, Map3k7, Tor2a, Soat1, Cdk16, Acox2, Ddo,
Arf5, Eif4a3, Fancm, Acbd3, Tars3, Prkcb, Stradb, Cat, Pnck, Mrgpra1, Trap1, Akr1b10, Atp13a2, Kif24, Pak6, Dmc1, Psmc6, Atp2a3, Csnk1e, Gmps, P2rx7, Epha7, Clpx, Chek2, Kdr,
Aldh5a1, Ighmbp2, Rab28, Nfs1, Arl4d, Tat, Sptlc3, Fmo3, Rock1, Eif2ak1, Sirt2, Pkn1, Gm266, Dnah12, Lbr, Nt5c1a, Itk, Smarca2, Nos3, Nlk, Arl2, Ddx31, Tuba8, Mthfd1, Sult2a7,
Kdm1b, Rab9b, Eif2s3y, Lmtk3, Efl1, Gnaz, Ruvbl2, Pi4k2a, Hsp90ab1, Esr2, Myh14, Vars2, Mvk, Ror2, Ugdh, Pfkm, Map2k1, Nek10, Zap70, Lig3, Htr2a, Stk38, Myh7b, Cerkl, Myh15,
Abcc3, Axl, Aifm2, Mfhas1, Chrnb2, Csnk1a1, Rapgef3, Tubb2b, Chd4, Diras2, Flt3, Eif4a2, Dnmt1, Pde1c, Srpk2, Camk2b, Tap2, Dapk3, Dnaja4, Dalrd3, Wnk2, Rfc4, Hspe1-rs1, Cdc123, Fmo5,
Chd5, Camk2a, Bbs10, Atp9b, Tssk4, Kyat3, Kif19a, Map2k7, Septin11, Ak9, Rab42, Kifc3, Lig4, Htr2c, Txk, Slc19a1, Ulk2, Gm5157, Ust, Grik1, Rit2, Psmc1, Shmt1, Ak7, Smok3c,
Rhoc, Slc22a5, Arl5b, Rras, Myh11, Stk39, Exosc10, Acad8, Pde5a, Map3k12, Recql5, Ttbk1, Hunk, Rragc, Myo5c, Braf, Cps1, Pak5, Arl6, Papss1, Pygm, Cisd1, Rab27a, Wnk1, Abca17,
Mcmdc2, Gm12185, Tet3, Wrnip1, D1Pas1, Clk1, Abcc8, Grk5, Abca5, Abca6, Fbh1, Dnah7a, Helz, Eif2ak4, Acvr1c, Rps6ka6, Dbi, Lig1, Pomk, Dapk2, Chrna2, Rraga, Pdk4, Arhgap35, Cdk18,
Nlrp1b, Rab6a, Gbp6, Get3, Prps1, Rragb, Atp10a, Rab2b, Top2a, Prkcq, Cdk12, Tyro3, Tubb6, Cdkl1, Sdha, Rab11a, Kalrn, Dstyk, Sgk1, Hibadh, Abca8b, Arl14, Bbs12, Pex1, Trpm4,
Stkld1, Plk2, Zbtb21, Hras, Ctbp2, Sirt1, Ippk, Hsp90aa1, Myo9b, Cct8, Prkacb, Mapk4, Accs, Cybb, Chst15, Pkdcc, Iqca1, Atp7a, Sgk2, Atp2b1, Myo15a, Aox2, Nek7, Mbd1, Stk35,
Parp9, Cyp4b1, Hadha, Hipk2, Dhfr, Arl9, Kif6, Atp12a, Pygl, Mras, Clk2, Myo7b, Uba2, Gna12, Lhx4, Chd3, Gbp10, Slc6a3, Kif23, Dnm3, Dyrk3, Rab3b, Rab37, Abcb10, Eif2ak2,
Map2k3, Cxxc4, Atp6v1b1, Epha3, Itpr1, Pnpla3, Actn4, Nek6, Ndor1, Kyat1, Gna14, Kifc2, Cngb1, Erh, Aars2, Irak2, Epha4, Atp11b, Nat10, Pdgfra, Chordc1, Soat2, Kif13a, Adh7, Atp13a5,
Nek2, Ada, Rasd2, Egln2, Cdc42bpb, Gm17949, Pola1, Itpr3, Pdk3, Ttpa, Igtp, Abcc6, Xrcc3, Gimap5, Rem2, Gnaq, Adh4, Rasl10b, Fignl2, Cct4, Myh6, Tnni3k, Polr2d, Prkce, Cplane2,
Sptlc2, Dus2, Mmachc, Wars1, Kif12, Vrk3, Hadh, Sardh, Atad2, Rab33a, Septin14, Glul, Septin6, Obscn, G6pdx, Cbr3, Rac2, Fyn, Cct2, Mcm9, Msh2, Mto1, Cdk1, Rhot2, Ppip5k2,
Chtf18, Dhx35, Map3k10, Myo18b, Got1, Stk26, Cad, Abca16, Ppcdc, Agap2, Rab5c, Araf, Pole, 9930111J21Rik1, Myh2, Pxk, Camk4, Stk11, Chrna6, Bms1, Aarsd1, Mapk10, Gspt2, Abl2, Mlh3,
Map4k3, Mast4, Nubp1, P3h2, Rmi1, Dnajc27, Hoxb13, Cdc42, Tktl2, Sbk3, Rab24, Grk6, Ddx28, Tcp1, Ern2, Arl16, Gch1, Runx1, Atp8b4, Sult2a3, Mapk12, Camk1g, Cyb5r3, Atl2, Dhx40,
Ephb2, Arf1, Stk17b, Eif2b1, Rps6kb1, Prkd1, Gadl1, Ube4b, Fnta, Tube1, Atp1a2, Me3, Top1, Hspa14, Gbp7, Dao, Atp13a3, Gnl3, Plod1, Chd7, Kif18a, Pms1, Dld, Renbp, Prkch,
Crcp, Arl4a, Mos, Me1, Npm1, Mapk14, Stk25, Pms2, Abca12, Gmds, Pak3, Ifi47, Nek11, Itm2c, Agxt, Idh2, Acbd6, Tk2, Ern1, P2rx2, Myo7a, Aldh18a1, Tubg1, Kif3c, Dicer1,
Pdik1l, Rhof, Htatip2, Nlrp2, Mthfd1l, Cyb5r1, Prkd3, Septin10, Myo5b, Nadsyn1, Rnf112, Ass1, Tyw1, Tm7sf2, Sik1, Ddx19a, Mastl, Mcm2, Ephb6, P4htm, Rad54l2, Csnk1g1, Rnd3, Srd5a1, Rab25,
Katnal1, Parp14, Cry2, Matk, Cdk19, Cdk4, Ide, Gulo, Ephb3, Camkk2, Ddr1, Taok2, Ntrk2, Gm4922, Rara, Limk2, Tdrd9, Atp8b2, Idh1, Gapdhrt2, Dus4l, Ak8, Pdk1, Cct3, Ak3,
Htr1a, Cdk11b, Ddc, Cnga4, Arl11, Csnk2a1, Dhx57, Rab7b, Ddx56, Phkg2, Qsox1, Gak, Crym, Mak, Aldh1a7, Acat1, Nim1k, Acad12, H6pd, Insrr, Epha6, Nme7, Msh3, Rad51, Abcb7,
Rps6ka3, Drd1, Samhd1, Naip6, Pan3, Ehd2, Blm, Dnah10, Sult1c1, Rab40b, Phyh, Txnrd3, Rhod, Sephs1, Abcg1, Smc1b, Lats1, Ogfod1, Pak1, Grk1, Stk32b, Mapk9, Dnaja1, Noa1, Dhx34,
Fmo2, Srms, Ddx19b, Mcm4, Riok1, Mark1, Prkd2, Polq, Egln3, Plk4, Plod2, Ciita, Nav3, Erbb4, Aurkc, Rap2a, Scyl3, Pdxk, Map3k9, Hk3, Atp8a1, Nars1, Ddx55, Aox1, Agap1,
Zbtb38, Kif19b, Nt5c, Chrna4, Abca13, Rab26, Maob, Polr2b, Gucy2c, Ltk, Vps4a, Zranb3, Hipk3, Map3k21, Musk, Aars1, Pdgfrb, Smok2a, Sgk3, Tgfbr1, Steap4, Ero1b, Kifc5b, Prkaca, Vars1,
Ak5, Smarca1, Ddx43, Polr1b, Uck2, Stk10, Acaca, Impdh1, Map4k4, Nos2, Mcm8, Sult2a2, Rasl12, Cbs, Mtarc2, Rala, Ksr2, Rhoj, Srr, Mtrr, Afg2b, Gimap9, Runx2, Cilk1, Gabra6,
Gss, Gm5890, Alk, Abca8a, Rem1, Kif1b, Pkm, Ythdc2, Kif1a, Acad9, Hcar2, Pde11a, Fes, Cdx1, Map2k6, Gfod1, Rapgef4, Cdk9, Ikbke, Mtg1, Dhx29, Nqo2, Chuk, Mpped2, Ldha,
Nnt, Map4k1, Smok2b, Duox1, Sbk2, Map3k3, Map3k4, Rnd2, Ftcd, Pim1, Cask, Riok3, Drg2, Cftr, Hao1, Nlrc4, Atp8b1, Gsk3a, Dnaja2, Rps6kl1, Arl5a, Pck1, Hk1, Hnf4a, Uckl1,
Fbp1, Abcc2, Myo1g, Oxsr1, Gapdhs, Atl3, Kif3b, Folr2, Hmgcl, 1810024B03Rik, Dmpk, Cngb3, Ptk2b, Cry1, Prkcg, Agps, Arl4c, Acox3, Acacb, Kif2b, Myh3, Diras1, Chd9, Myo1a, Atp5f1a,
Acadl, Dhx33, Txnrd1, Gart, Rtbdn, Abcf3, Gm45837, Sult2a8, Aplf, Tor3a, Slc12a4, Ddx50, Tssk5, Rasl11a, Srpk1, Fer, Tgtp1, Abcc4, Afm, Kif16b, Abcc1, Ddx47, 4930544G11Rik, Gfod2, Pdk2,
Chd6, Atp2a1, Myo1h, Prkag1, Phgdh, Nme3, Supv3l1, Ddx10, Rbks, Idh3b, Adora1, Fmo6, Hspa5, Gclc, Sting1, Qars1, Rragd, Ercc3, Aldh2, Pde4a, Gbp2, Id3, Dctpp1, Ndufv1, Rab1a,
Ogdhl, Ascc3, Map3k1, Rab10, Gimap8, Rapgefl1, Runx3, Cdk17, Gapdhrt, Chrnb3, Coq6, Fkbp1b, Kars1, Mast2, Decr1, Aurka, Kifc1, Smarcad1, Abca3, G6pd2, P3h3, Miox, Ddx21, Tubb2a, Rhog,
Tnk1, Btk, Dnah14, Dhx37, Epha2, Jak3, Cyb5r4, Acbd7, Gm4841, Atp7b, Dnm1, Dync1h1, Rab20, Abcc10, Lyn, Dnah6, Epha8, Agxt2, Csk, Gmppb, Sik3, Zbtb33, Rps6ka5, Pak4, Rhou,
Atp5f1b, Recql4, Hspa1l, Arl10, Cbr4, Pgd, Gspt1, Iars1, Ddx3x, Suclg2, Myo15b, Chrna3, Tgfbr2, Gm7358, Rab43, Mthfsl, Hrh2, Hmgcr, Map4k5, Mylk2, Abat, Dhcr24, Myh7, Ddx27, Pck2,
Map2k4, Sult2a6, Psmc3, Nt5e, Rit1, Afg3l2, Septin7, Dhx38, Pfkfb4, Prkg2, Kcnab1, Sqor, Kif26b, Septin3, Abl1, Sars2, Got2, Ttbk2, Rab6b, Gucy2e, Kif28, Acvrl1, Rab39, Lmtk2, Sult1a1,
Pask, Htr1b, Bckdk, Mertk, Acvr2b, Cracr2a, Ntrk1, Dtymk, Dcakd, Cct8l1, Cyb5r2, Pfkl
